Set: Hematopoietic JURKAT BTO:0000661 High coverage proteome bortezomib R1
Species: Homo sapiens
Database: Enrichr library ProteomicsDB 2020
Set type: proteins with high abundance in a cell line or tissue by mass spectrometry
Resource: https://www.proteomicsdb.org/

Genes (1352):
CASP8, ZNF217, CDK8, PIK3CA, KCTD10, PARP2, ZFAND5, KIF1B, TBC1D7, MAGED1, ABHD6, SERGEF, NFYA, KDM3A, ATAD5, FCER1G, OIP5, TBL1XR1, CHEK2, CHD3, WDR54, CDC42SE2, TAF1, CDC25C, IFT140,
NKTR, PTOV1, AARSD1, STAU2, HAUS3, TMEM161A, ZNF451, PDE3B, ECT2, HASPIN, PHC2, PIN1, STMN3, KIF7, MMS22L, AZI2, USP38, LRRC42, EXOSC3, TATDN3, BRCA1, GTPBP8, OSBPL7, PIAS4, BOLA1,
ATG4C, STK17A, TRIM27, CDK5, RAD51AP1, PRKAB1, SEPSECS, ZNF326, SPDL1, CDCA8, SF3B1, PCF11, CASP2, SPICE1, SAC3D1, CCDC88C, NEK1, CDK6, HDAC4, E2F3, TNRC6C, UPRT, QTRT1, NDUFAF1, UBN2,
JMJD1C, ZFAND2B, GEMIN7, VAV3, FBXO11, MTMR3, PEX16, RGL2, MTCL2, PIKFYVE, ACTL6A, SETMAR, KTI12, SF1, EXO1, STRN3, PRMT5, RERE, TRMT2B, ATG13, PLCG1, TMEM132A, WDR70, PBRM1, SUPT7L,
SMG6, EAPP, STYX, RABEPK, ZNRF1, RBBP4, TBC1D22B, GAS7, PSMB4, SH2B1, RBBP7, TRNAU1AP, KAT8, PPFIA3, PLCL2, LRP8, MANSC1, TIMELESS, ZC3HAV1L, RNF7, TSLIG3C, ZMIZ2, KDM4A, SPPL2B, ECI2,
POLR3H, INTS9, CTIF, DCAF5, UBR3, RSAD1, NSD3, PARP16, NCOR2, POLR1D, KLHL11, UNK, MAPKAPK3, UBR2, DCP2, ZMYND11, ARMC5, GRSF1, KIF20B, MED9, TUBG1, ALMS1, KLHL22, SNX16, INO80,
MMADHC, VPS36, PAN2, WDR89, SMC5, GINS2, UQCC6, KANSL3, PRPF18, RPP25L, PTPRS, NARF, POGZ, VPS8, MTRR, ITGB8, TSR3, ATAD2, CSPP1, ERCC6, CCDC77, BRD1, MAPK7, ALAS1, STK33,
ARL6, PPM1H, BCL7A, ARNT, CDC40, DNAAF10, MED7, LIMK2, PASK, DIAPH1, RTCB, TRUB2, AP3M2, GPS2, SHKBP1, VPS13D, TLE3, GNG2, KANSL2, RAP1GDS1, CHD8, BAZ1A, CCDC97, BNIP3L, PEX13,
POLG, KDM5A, RAI1, TNRC18, TAF10, BLTP3B, ALKBH8, TRERF1, MAP4K5, SREK1IP1, SMAD5, NSUN6, PUM2, NOL8, WEE1, RFC3, MLLT11, MORC3, PGM2, HDAC8, USP13, SCAF8, NAT14, C1orf52, WDR35,
CDCA7, MSI2, TRMU, STAMBPL1, POLR1H, UNC13B, SH2D1A, CHTF8, DHFR, STXBP4, ZFC3H1, RMI1, SRPK2, DDX39A, PIAS2, NTPCR, ADAT1, GTF3C6, YRDC, PJA2, SS18L2, TAF9B, PEX1, MUS81, DTWD2,
ZHX3, AHDC1, UCKL1, RRN3, HAUS2, ZKSCAN1, FAAP100, CSNK2A2, ASB3, DTWD1, WDR73, RXRA, SGF29, CENPU, RNF216, ETNK1, C12orf57, SMYD2, NIPA2, RNF10, CHD6, MAFK, CROT, MAPK14, FECH,
TEX30, AMMECR1, SUMO2, RCOR1, KDM1A, TUSC2, FBXW11, TAF4, PSMB7, SMARCC1, CCNB2, ZNF24, TRRAP, TTC21B, TRAPPC6A, ZFYVE16, TAF3, PHF20L1, PHF21A, RAD18, POMP, EMSY, R3HDM1, ARHGAP11A, PRR12,
LIAS, NTAN1, GRK3, CTDSPL2, ANKRD52, TICRR, MTFMT, TEX2, WDSUB1, NCOA4, DHX8, MED25, TSC1, LIN9, TOP3B, EP400, RNF123, RBL1, GAS2L1, TRAF6, CDAN1, MTHFSD, WDR81, KXD1, SF3A3,
UVSSA, SORBS3, GCAT, C14orf119, DCAF7, HAUS5, ANKRD17, RBM38, RNASEH1, SPTBN1, DYRK1A, ZFP91, DDX5, RFX1, ALKBH5, CD3D, MACO1, LIG4, ORC1, MAK16, UHRF1, PLXNA2, MAP3K2, BARD1, CENPB,
RAD54B, URGCP, ALS2, PSMA2, SAP130, PHF20, ROGDI, SETD2, CDK17, PLEKHA7, FSD1, TFCP2, PPP1R35, RNF220, RFXAP, AKAP10, DONSON, FLI1, PUS10, BRIP1, PDP2, CTU1, HDAC7, DGKH, RASSF7,
MED11, TRAPPC12, NME7, KDM4C, HNRNPH1, FAM169A, MARF1, SEPHS2, MED30, BCL11B, NEK7, FOXP4, WWOX, CNOT4, ALKBH3, MTR, RXRB, MAPDA, ASB6, RPRD2, POLR3A, ACAT2, CSNK2A1, TRIM41, GTF2H5,
TBP, SKP2, RUNX1, GINS3, BCR, NCOA2, CHEK1, POLDIP3, RFWD3, HAUS6, HLTF, IRF2BP1, CDR2, UBE4A, GPATCH2, DYNC2I2, CISD3, NSD2, TSPYL1, PHAF1, RAVER2, TAF5L, STX2, TERF2IP, RING1,
GON4L, PTPRE, MED19, FOXP1, IFT57, PHRF1, FBXW9, TTC28, TAF6L, LARP6, MED15, WASF1, ELF2, TYW3, MKLN1, RB1, ZER1, SCRN3, RFX7, PRPS1, WDR62, NAP1L5, WAC, PSMA5, PHF10,
KDM6A, SMYD5, ZNF148, PPP1R11, SMURF2, CASKIN2, CHST12, ARID4B, OGFOD2, GATAD1, NDUFAF5, KDM1B, RBM23, SMAD1, CDC7, STARD13, NOSIP, SCML2, RBM33, ALKBH4, SMG7, CCNH, ARID4A, C9orf40, PRMT7,
ERF, CLK3, CBX6, FIGNL1, SPEN, SHQ1, BRD7, PDSS1, ESCO2, DCP1B, MAT2B, KBTBD8, BIRC5, BANP, AGGF1, GMEB1, VAT1, ODF2, EPC1, USP37, MBD4, CENPF, EIF1AY, ARRB2, PHF6,
POP5, PATZ1, FBXL18, TOX4, ARB2A, IFT172, FAM32A, RPAP2, PARG, HAT1, TMEM131, MGMT, GDPGP1, ZNF277, EDC4, HOMER1, COX19, MT2A, CAND2, PHF12, NFX1, NCAPG2, FRA10AC1, CTR9, DESI2,
ZNHIT6, PHC1, TAF8, AMBRA1, RNF114, ANKRD28, ZNF428, UBOX5, GGNBP2, XAB2, PAFAH1B3, FLCN, MZT1, CPSF3, NUP50, TNRC6B, SBF2, AKAP9, CBFA2T2, ZNF511, GNL3L, ZNF346, ARFRP1, BCL9, KIDINS220,
PRKCQ, RANGRF, MYBL2, MAGI3, DVL2, FBXL15, SLC39A6, EIF2AK4, MED13L, C5orf22, HCFC1, POLR3E, XRCC3, ABL1, ZBTB40, ATP1A3, IGSF8, TTC13, PDK2, CENPS, SLC35F3, PAFAH2, RFK, TRAF4, UBTD2,
TRUB1, KLC4, SUGP2, TBC1D1, MED16, ZNF280C, RSBN1L, G3BP1, DDHD2, CSNK2B, FERRY3, PEX6, PRKCA, GCFC2, THOC6, CDK2AP1, KIF20A, AGO3, TBCE, CEP41, KIAA0930, RPP30, INTS15, ZCCHC8, ITCH,
G3BP2, PIAS1, DSCC1, SPA17, COMMD5, ZNF460, TOP3A, BUD13, FSD1L, PCGF5, RBX1, ZDHHC17, TTF1, TENT4B, ARHGAP39, LYST, RIOK2, RNF5, DTL, XYLB, TAOK2, PMS1, ADARB1, RNF41, MTRF1L,
SSRP1, FBXL17, MYC, PREPL, DUS3L, ARHGAP21, PTPRCAP, TAF5, CBLB, RAB28, CBX4, FASTKD3, ESYT2, ACBD7, HELB, MIER3, SPC25, ZMYM4, C3orf38, DECR2, FBXO21, PLEKHG4, CCNL2, UBAP1, POLK,
NTAQ1, GLRX, MBNL1, PRR11, MCM4, CAMKMT, PTAR1, CD3E, FPGS, PAK2, SCAP, PMS2, NFAT5, BCOR, RAC2, PCGF3, AFG2B, KLHDC2, RMND5A, MYSM1, ATG101, KDM2A, PBK, ASF1A, TBX3,
TUBGCP5, WDR43, RPAIN, ZDHHC6, ANKRD46, ZNF146, MAP3K1, CIT, NABP2, MCRS1, DTX2, KATNB1, CINP, CUEDC2, RFXANK, CCNT2, DHPS, DCAF16, LRIF1, MNT, FBXL12, ANKRD39, MAFF, TRIM65, OGFOD1,
WDR74, NFATC3, WDR20, CENPC, ATP13A3, UBN1, CCT6A, ASPM, SLFN11, METTL5, HAGH, AP5B1, GTSE1, RNF2, BRPF1, C2orf76, CEP85, ADA, CIRSR, CAMLG, SMARCD1, MCM6, TTI1, ZCCHC4, RBM3,
SCD5, TRMT2A, GRAP2, MND1, MED13, DUSP11, PRDM10, MAX, TNRC6A, SRRM2, ARHGAP19, GPBP1, NEK4, R3HCC1L, POLR2I, CDCA7L, CHAF1B, ALKBH1, RIOK1, LCK, SHPRH, SREBF2, GRAMD4, CBX2, CD5,
ING5, PNPLA2, MAPT, NPM3, BLOC1S2, USP3, TCP11L1, ATAD2B, KBTBD11, SURF2, THEMIS, BSDC1, SF3B5, IGHMBP2, BCL7B, SMYD4, ELAVL1, WDR12, TSEN54, TAF6, MED21, BRMS1, NCAPD3, SNIP1, FBXL8,
PEX5, KCTD9, DMXL2, CASP10, NF1, KBTBD2, PRPF19, LIMD1, ZNF316, GNE, RPUSD2, GPN2, TONSL, CHKA, ISY1, KLHL36, DHX40, NEO1, MCM7, ATP7A, CEP192, BMI1, ALG13, RNF126, MAPK9,
MAST4, TENT2, HECA, PAXIP1, SYF2, TAF2, ZNF830, RNF168, FOXJ2, UCK2, TMCO6, NAA30, WDR47, LEF1, UBE2J2, PRPF38A, ZBTB1, EIF4A3, STARD3, ADAT2, CDC20, OTUD5, GMNN, KAT7, BMP2K,
SNAPC1, WRN, GPN1, MED28, PIK3C2B, RSPRY1, DCAF10, VGLL4, ZMYM2, CKAP2, CCNK, HMBOX1, TAF1C, GTF2IRD1, PGS1, CXXC1, CRADD, HDAC3, ARHGDIB, ZHX1, CCP110, NKIRAS2, SMG5, FCHO1, POLRMT,
MED4, ULK1, GSTM4, ERCC6L, USP1, DDX59, CHD9, PLEKHA1, INPP4A, LIG3, SAP30L, YEATS2, NIN, NOCT, SKIC8, EBAG9, CGGBP1, TMEM223, MAP1A, PIN4, DAZAP1, SUPT3H, THAP11, KATNA1, ZNHIT3,
POM121C, EXOC6, PPTC7, RBM4, KIF4A, CEP250, PFAS, ABL2, PFKFB3, PPP6R1, CEP76, GPKOW, STRAP, BRAT1, NCOR1, RNASEH2C, RAP1GAP, SNRNP40, HOOK3, CDCA5, SENP6, CENPQ, PAPOLG, PWP1, BUB1,
TRPC4AP, RBFA, DHRS13, SIKE1, RAD54L2, UBE3B, DROSHA, CDC25B, LSM14A, ATP2B4, MARCHF7, TRIM56, FOXJ3, WDR41, PUS3, EXOSC7, CWC25, TRIT1, RTF1, FBXO28, CADPS, SECISBP2L, ASXL2, TFAP4, POGK,
SMARCAD1, PDCD2, HELZ, DCP1A, MELK, MID1IP1, LUC7L2, THAP12, RLIG1, NUP43, PM20D2, CEP44, CDK5RAP2, RNF169, TARBP1, GPN3, MKNK1, GDAP2, LYSMD1, ANKRD54, HYCC1, PAN3, GATA3, CDCA2, PIBF1,
FAM120C, RANBP9, HCFC2, CUX1, EVI5L, TUBB8, LMTK2, DHRSX, CENATAC, FAM111A, AP5S1, BICD1, TSC2, KDM2B, WRAP73, MED27, UBE2S, EVI5, MPP1, WRNIP1, DCAF11, ACD, CIZ1, TELO2, MOCS2,
MAP2K2, ATF7, LIN54, ARK2N, TP53BP2, MDC1, ATF2, TRMT61A, RAD51, RB1CC1, MAN2B2, CCND3, ARL2BP, APBA2, HERC2, WDR83, CLSPN, KLHDC4, THOC7, DIS3L, ANGEL2, MCM8, SEPTIN6, FAM133B, RC3H1,
YLPM1, CHORDC1, C5orf24, SIRT7, LIN37, AMZ2, MED26, PCNT, TMEM102, MTMR2, NFYC, RPTOR, NKAP, TMEM237, YPEL5, GLCCI1, PHKA1, SMYD3, FBXO30, DNAJA1, TWNK, SBF1, ING3, TXNL4B, CRTC3,
TYMS, PCGF6, TFIP11, ESPL1, ANAPC16, NSMAF, NR2C2, KIF18B, TYSND1, ACTR6, SPG21, CEP128, RECQL5, RNF34, SMARCAL1, MEX3C, ANKRD50, ZNF3, USF2, TARBP2, ETS1, RALGAPB, IFT122, NAF1, LRRC58,
OSGEP, NUDT8, ELOVL5, SIRAL2, HPS5, CLASP2, ARHGAP31, TCF3, GTF2H3, TEPSIN, SEPTIN3, ZMIZ1, TRIM14, ZFAND3, KANSL1, MYO7B, SETD5, DGCR8, SSH2, ZC3H11A, SNW1, AURKA, ULK3, LEO1, FBXO45,
PTRH1, RBM15B, GSE1, MAP2K7, ACTR8, STRBP, CCDC12, MAML1, MAP4K4, TCHP, TTI2, TSEN2, TTK, ARID5B, ARMC7, MBTD1, ABHD5, PPP1R8, SUZ12, ZNF579, MGA, CSNK1G1, ANKRD16, PYROXD1, MAD2L2,
CCDC82, ERCC5, SAPCD2, RUFY3, N4BP2, NISCH, FANCA, NAA38, STK11, ATP9B, ZNF644, AP5Z1, RPS6KC1, CHAF1A, PUM1, ZNF592, ERCC1, MPHOSPH8, SKA1, NCOA6, CTPS1, IVNS1ABP, ZNF691, STX17, TDRD3,
ZNF740, CA8, IFT20, CPSF4, CEP78, ELP6, VPS13B, POLD2, FKBPL, GAMT, LDB1, TAF15, AP4M1, IRF2BP2, DHX30, WDR82, ZBTB35, DOT1L, ZMYM1, RANBP6, NDEL1, SUPT5H, NANP, SLC25A29, CMPK2,
ZEB1, CHD1, ARID1A, RIC8B, DCTN4, GYPC, MPLKIP, RICTOR, WDR76, ZMYM3, CEP152, TPX2, INO80E, PBX2, BTN2A1, PXK, PSMF1, AP5M1, SRPK1, ACOT7, FAM117B, DHX35, PI4KB, EMB, NHEJ1,
AIP, HNRNPUL1, SFR1, SYNJ1, TTC5, MED31, ELF1, SASS6, RALGAPA1, ZBTB2, AFF4, DGKE, KAT14, UBE2F, SENP2, ZC3HAV1, RLIM, DGKZ, CCT7, INO80C, INO80B, KNSTRN, NXT1, CHERP, ING4,
KIF18A, KIF22, FNTB, ZNRF2, ZFP36L2, PPP2R1B, TAF9, FOXO3, ASRGL1, CHTF18, EIF2AK1, FIG4, BNIP2, DFFB, RMI2, LATS1, PDE4DIP, FBXL20, ZBTB10, UCK1, SBNO1, CLCN3, EDC3, RPP21, JADE3,
TTC14, BRCA2, ETV3, POLE2, LRWD1, SACS, TCF12, PSMC3IP, EIF3I, REST, UBE2G1, FAIM, JADE1, XPA, BRD9, TRMT13, CBFB, CDT1, EPC2, ZNF773, CRIPT, ANKMY2, CLK2, RCCD1, USP22,
MIS12, SATB1, FBXO38, DHX34, USP11, MIS18A, CHN1, FIRRM, SECISBP2, RAC3, AQR, DOHH, SNRNP27, SP2, KIF3A, RAE1, DDX20, LENG1, AEBP2, CBX8, PPDPF, ZAP70, USP6NL, DBR1, TFPT,
EZH2, KAT5, CHURC1, LONP2, UBIAD1, MED29, XIRP2, MAZ, TTC33, ZNF574, TOPBP1, RNASEH2A, TCP1, PDCD7, KIF15, RPA2, FAM168A, TYW1, ITFG2, KBTBD4, SIN3B, CEP290, TADA1, DUS1L, TFDP1,
TUT4, HMG20B, ARID2, HIGD2A, RREB1, R3HCC1, PLXNA1, MAU2, TAPT1, THOC3, POC5, DDX41, RP9, MCM10, BCAS2, ITGA4, BAP1, BTBD2, GPATCH1, NFRKB, SIRT6, APTX, HNRNPLL, TRIM11, NEDD4,
PDE6D, ADNP2, USP30, NPAT, USP34, HUS1, ANKRD10, HIRA, ID1, CEP57, KAT6A, OSBPL11, CABIN1, PUS7L, RNF138, ARHGEF6, SPAG5, MLST8, RAD51C, HJURP, CCT5, NME4, THAP4, MIS18BP1, ABI2,
NFKBIB, ADI1
